# D-glutamic acid

Organism: Homo sapiens
Source: DSigDB
Evidence: ChEMBL activity

Targets (1):
- GRIA2 (glutamate ionotropic receptor AMPA type subunit 2)
